# prenylated protein catabolic process

Organism: Aspergillus nidulans FGSC A4
Source: Gene Ontology annotations
Aspect: biological process
Evidence codes: IBA biological aspect of ancestor

The chemical reactions and pathways resulting in the breakdown of prenylated proteins.

Genes annotated directly (1):
- ANIA_03057 (putative prenylcysteine lyase): involved in, IBA

Identifier: GO:0030327
Synonyms: prenylated protein breakdown; prenylated protein catabolism; prenylated protein degradation
Parent terms: is a modification-dependent protein catabolic process
